GO term: Sertoli cell differentiation
Species: Mus musculus
Database: Gene Ontology annotations
Description: The process in which a relatively unspecialized cell acquires specialized structural and/or functional features of a Sertoli cell. A Sertoli cell is a supporting cell projecting inward from the basement membrane of seminiferous tubules.
Identifier: GO:0060008
Parent terms: is a developmental process involved in reproduction; is a epithelial cell differentiation; part of male gonad development
Child terms with annotated genes: Sertoli cell development (25); Sertoli cell fate commitment (1)
Aspect: biological process
Evidence codes: IEA electronic annotation; IMP mutant phenotype; ISO sequence orthology; ISS sequence or structural similarity

Genes annotated directly (9):
- Ctsl (cathepsin L): involved in, ISS
- Dmrt1 (doublesex and mab-3 related transcription factor 1): acts upstream of or within, IMP PMID:17540358 | involved in, IMP PMID:11040213
- Gata4 (GATA binding protein 4): acts upstream of or within, IMP (occurs in mouse) PMID:21172404
- Inhba (inhibin beta-A): acts upstream of or within, IMP PMID:32274496
- Nr0b1 (nuclear receptor subfamily 0, group B, member 1): acts upstream of or within, IMP (occurs in testis) PMID:11564714
- Safb2 (scaffold attachment factor B2): acts upstream of or within, IMP (occurs in testis) PMID:26092125
- Scx (scleraxis scleraxis bHLH transcription factor): involved in, ISS; ISO
- Sox9 (SRY (sex determining region Y)-box 9): acts upstream of or within, IMP PMID:15056615
- Tcf21 (transcription factor 21): involved in, ISS; ISO; IEA

Further genes annotated to more specific terms (24):
Adrm1, Akap9, Arid4a, Arid4b, Atrx, Axdnd1, Cst3, Fer, Flna, Fndc3a, Fshr, Gata1, Hsd17b4, Icam1, Map7, Nr5a2, Ntrk1, Nup210l, Rab13, Rara, Sgms1, Sox3, Sox8, Wt1
